arginine:ornithine antiporter activity
Mus musculus, Gene Ontology annotations

Catalysis of the reaction: arginine(out) + ornithine(in) = arginine(in) + ornithine(out).

Identifier: GO:0043858
Synonyms: arginine-ornithine antiporter activity; arginine/ornithine antiporter activity
Parent terms: is a amino acid transmembrane transporter activity; is a antiporter activity; is a carboxylic acid transmembrane transporter activity
Aspect: molecular function
Evidence codes: ISO sequence orthology; ISS sequence or structural similarity

Genes annotated directly (2):
- Slc25a15 (solute carrier family 25 (mitochondrial carrier ornithine transporter), member 15): enables, ISS; ISO
- Slc25a29 (solute carrier family 25 (mitochondrial carrier, palmitoylcarnitine transporter), member 29): enables, ISS; ISO
